regulation of Cdc42 protein signal transduction
Xenopus tropicalis, Gene Ontology annotations

Any process that modulates the frequency, rate or extent of Cdc42 protein signal transduction.

Identifier: GO:0032489
Parent terms: is a regulation of Rho protein signal transduction
Regulates: regulates Cdc42 protein signal transduction
Aspect: biological process
Evidence codes: IBA biological aspect of ancestor

Genes annotated directly (1):
- arhgef16 (Rho guanine nucleotide exchange factor 16): involved in, IBA
